Human betaherpesvirus 5 membrane glycoprotein UL9 (gene: UL9)
Homo sapiens, Enrichr library Virus-Host PPI P-HIPSTer 2020

Set type: human proteins that interact, or are predicted to interact, with a virus or viral protein
Resource: http://phipster.org/

Genes (18):
- MDM2 (MDM2 proto-oncogene)
- ATM (ATM serine/threonine kinase)
- STAT3 (signal transducer and activator of transcription 3)
- GRB2 (growth factor receptor bound protein 2)
- YWHAZ (tyrosine 3-monooxygenase/tryptophan 5-monooxygenase activation protein zeta)
- BRCA1 (BRCA1 DNA repair associated)
- STAT1 (signal transducer and activator of transcription 1)
- YWHAQ (tyrosine 3-monooxygenase/tryptophan 5-monooxygenase activation protein theta)
- YWHAE (tyrosine 3-monooxygenase/tryptophan 5-monooxygenase activation protein epsilon)
- ESR1 (estrogen receptor 1)
- CDK2 (cyclin dependent kinase 2)
- YWHAG (tyrosine 3-monooxygenase/tryptophan 5-monooxygenase activation protein gamma)
- SFN (stratifin)
- ARHGEF4 (Rho guanine nucleotide exchange factor 4)
- YWHAB (tyrosine 3-monooxygenase/tryptophan 5-monooxygenase activation protein beta)
- YWHAH (tyrosine 3-monooxygenase/tryptophan 5-monooxygenase activation protein eta)
- SRC (SRC proto-oncogene, non-receptor tyrosine kinase)
- MSN (moesin)
